Gene set: CYS4
Organism: Saccharomyces cerevisiae
Source: Enrichr library PPI Hub Proteins
Set type: proteins that physically interact with the named protein or belong to its complex
Resource: http://amp.pharm.mssm.edu/X2K

Genes (149):
- KAR2 (Hsp70 family ATPase KAR2)
- CKS1 (cyclin-dependent protein kinase regulatory subunit CKS1)
- ERO1 (ER oxidoreductin)
- SPT2 (Spt2p)
- SIC1 (cyclin-dependent protein serine/threonine kinase inhibiting protein SIC1)
- PAC10 (tubulin-binding prefolding complex subunit PAC10)
- OLE1 (stearoyl-CoA 9-desaturase)
- PDC6 (indolepyruvate decarboxylase 6)
- PRO3 (pyrroline-5-carboxylate reductase)
- RPL7A (60S ribosomal protein uL30 RPL7A)
- YPT1 (Rab family GTPase YPT1)
- SMI1 (Smi1p)
- SEC13 (GTPase-activating protein SEC13)
- EFT1 (elongation factor 2)
- JJJ3 (Jjj3p)
- VPS21 (Rab family GTPase VPS21)
- SFB2 (COPII subunit SFB2)
- KSS1 (mitogen-activated serine/threonine-protein kinase KSS1)
- HSP42 (heat shock protein HSP42)
- GAD1 (glutamate decarboxylase GAD1)
- VMA13 (H(+)-transporting V1 sector ATPase subunit H)
- RIM1 (Rim1p)
- PST2 (flavodoxin-like fold family protein)
- FES1 (Hsp70 nucleotide exchange factor FES1)
- ERG11 (sterol 14-demethylase)
- GCD7 (translation initiation factor eIF2B subunit beta)
- ECM10 (Hsp70 family ATPase ECM10)
- RNR3 (ribonucleotide-diphosphate reductase subunit RNR3)
- CYM1 (pitrilysin family metalloprotease)
- NIS1 (Nis1p)
- CHS5 (Chs5p)
- SWA2 (auxilin-like protein SWA2)
- GLR1 (glutathione-disulfide reductase GLR1)
- GRE3 (trifunctional aldehyde reductase/xylose reductase/glucose 1-dehydrogenase (NADP(+)))
- PUP2 (proteasome core particle subunit alpha 5)
- SSB1 (Hsp70 family ATPase SSB1)
- SYP1 (Syp1p)
- CYS4 (cystathionine beta-synthase CYS4)
- PRO2 (glutamate-5-semialdehyde dehydrogenase)
- PLM2 (Plm2p)
- HAP2 (transcription activator HAP2)
- SSE2 (adenyl-nucleotide exchange factor SSE2)
- URA7 (CTP synthase URA7)
- SIR3 (chromatin-silencing protein SIR3)
- SSA1 (Hsp70 family ATPase SSA1)
- SSA3 (Hsp70 family ATPase SSA3)
- VMA7 (H(+)-transporting V1 sector ATPase subunit F)
- APJ1 (Apj1p)
- SNC2 (SNAP receptor SNC2)
- CLN2 (cyclin CLN2)
- SSC1 (Hsp70 family ATPase SSC1)
- RFA3 (Rfa3p)
- SSA2 (Hsp70 family chaperone SSA2)
- PCS60 (Pcs60p)
- CAF20 (Caf20p)
- CTT1 (catalase T)
- GIS2 (mRNA-binding translational activator GIS2)
- STI1 (Hsp90 cochaperone STI1)
- RPL10 (60S ribosomal protein uL16 RPL10)
- ARC18 (Arc18p)
- ALO1 (D-arabinono-1,4-lactone oxidase)
- CLN1 (cyclin CLN1)
- SEC31 (Sec31p)
- DPH5 (diphthine synthase)
- CAP2 (F-actin-capping protein subunit beta)
- GDH2 (glutamate dehydrogenase (NAD(+)))
- NAP1 (histone chaperone NAP1)
- SSZ1 (ribosome-associated complex protein SSZ1)
- YHB1 (flavohemoglobin)
- ARC35 (Arc35p)
- CLB3 (B-type cyclin CLB3)
- POL30 (proliferating cell nuclear antigen)
- YOP1 (Yop1p)
- PSA1 (mannose-1-phosphate guanylyltransferase)
- RAS2 (Ras family GTPase RAS2)
- PFD1 (prefolding complex chaperone subunit)
- IST2 (Ist2p)
- OYE2 (NADPH dehydrogenase)
- SDS24 (Sds24p)
- CDC28 (cyclin-dependent serine/threonine-protein kinase CDC28)
- SSL2 (TFIIH/NER complex ATPase/helicase subunit SSL2)
- CKI1 (bifunctional choline kinase/ethanolamine kinase CKI1)
- SEC24 (COPII subunit SEC24)
- MSS51 (Mss51p)
- CPR6 (peptidylprolyl isomerase CPR6)
- SOL3 (6-phosphogluconolactonase SOL3)
- SPT6 (chromatin-remodeling histone chaperone SPT6)
- YNK1 (nucleoside diphosphate kinase)
- YDJ1 (type I HSP40 co-chaperone YDJ1)
- TIF1 (translation initiation factor eIF4A)
- CCR4 (CCR4-NOT core exoribonuclease subunit CCR4)
- SRV2 (adenylate cyclase-binding protein)
- CDC39 (CCR4-NOT core subunit CDC39)
- SAC6 (fimbrin)
- GIM3 (tubulin-binding prefolding complex subunit GIM3)
- SSE1 (adenyl-nucleotide exchange factor SSE1)
- UTR1 (NADH/NAD(+) kinase)
- MET3 (sulfate adenylyltransferase)
- DHH1 (DExD/H-box ATP-dependent RNA helicase DHH1)
- HSP30 (Hsp30p)
- EHT1 (medium-chain fatty acid ethyl ester synthase/esterase)
- SNA3 (Sna3p)
- CCT3 (chaperonin-containing T-complex subunit CCT3)
- SSD1 (mRNA-binding translational repressor SSD1)
- MEX67 (Mex67p)
- NUP85 (Nup85p)
- SEN15 (Sen15p)
- SIS1 (type II HSP40 co-chaperone SIS1)
- ADE4 (amidophosphoribosyltransferase)
- CUE5 (ubiquitin-binding protein CUE5)
- SEH1 (Seh1p)
- SSB2 (Hsp70 family ATPase SSB2)
- TRP2 (anthranilate synthase TRP2)
- HSP104 (chaperone ATPase HSP104)
- TFC7 (transcription factor TFIIIC subunit TFC7)
- SRP1 (karyopherin alpha)
- ADE16 (bifunctional phosphoribosylaminoimidazolecarboxamide formyltransferase/IMP cyclohydrolase ADE16)
- INO1 (inositol-3-phosphate synthase INO1)
- SEC63 (protein-transporting protein SEC63)
- EDE1 (Ede1p)
- TRP4 (anthranilate phosphoribosyltransferase)
- HRR25 (serine/threonine protein kinase HRR25)
- HUG1 (Hug1p)
- ARP2 (actin-related protein 2)
- DEF1 (DNA damage-responsive RNA polymerase-degradation factor DEF1)
- NBA1 (Nba1p)
- SEC23 (GTPase-activating protein SEC23)
- TRM3 (tRNA (guanosine(18)-2'-O)-methyltransferase)
- SEC16 (COPII coat assembly protein SEC16)
- GRH1 (Grh1p)
- TEM1 (Ras family GTPase TEM1)
- NMD3 (ribosome-binding protein NMD3)
- GCN1 (Gcn1p)
- CSM1 (Csm1p)
- STT3 (dolichyl-diphosphooligosaccharide--protein glycosyltransferase subunit STT3)
- DNM1 (dynamin-related GTPase DNM1)
- HSP82 (Hsp90 family chaperone HSP82)
- PGM2 (phosphoglucomutase PGM2)
- ENO1 (phosphopyruvate hydratase ENO1)
- FMO1 (N,N-dimethylaniline monooxygenase)
- BCY1 (cAMP-dependent protein kinase regulatory subunit BCY1)
- NUP84 (Nup84p)
- NUP120 (Nup120p)
- MET10 (sulfite reductase subunit alpha)
- YCK1 (serine/threonine protein kinase YCK1)
- NUP145 (nucleocytoplasmic transporter NUP145)
- GIM5 (Gim5p)
- ACB1 (long-chain fatty acid transporter ACB1)
- RPO26 (DNA-directed RNA polymerase core subunit RPO26)
